microRNA set: EHD4
Species: Homo sapiens
Database: miEAA, miRTarBase mature

microRNAs (39):
hsa-miR-7703, hsa-miR-651-3p, hsa-miR-542-3p, hsa-miR-661, hsa-miR-6512-3p, hsa-miR-6833-3p, hsa-miR-6776-5p, hsa-miR-3940-3p, hsa-miR-371a-5p, hsa-miR-6780a-3p, hsa-miR-6769b-3p, hsa-miR-373-5p, hsa-miR-7111-3p, hsa-miR-6736-5p, hsa-miR-4698, hsa-miR-372-5p, hsa-miR-8063, hsa-miR-508-5p, hsa-miR-5186, hsa-miR-4793-3p, hsa-miR-4723-3p, hsa-miR-6742-3p, hsa-miR-6881-3p, hsa-miR-4701-3p, hsa-miR-371b-5p,
hsa-miR-4768-5p, hsa-miR-1262, hsa-miR-616-5p, hsa-miR-10a-5p, hsa-miR-3183, hsa-miR-6720-5p, hsa-miR-617, hsa-miR-766-3p, hsa-let-7b-5p, hsa-miR-6809-3p, hsa-miR-6873-3p, hsa-miR-580-5p, hsa-miR-6849-3p, hsa-miR-4252
